Gene group: Dynein heavy chains (DYN-HC)
Species: Drosophila melanogaster
Database: FlyBase gene groups
Identifier: FBgg0000377
Parent terms: subgroup of Microtubule motors (MMOT); subgroup of Dynein subunits (DYN)
Child terms with annotated genes: Cytoplasmic dynein heavy chains (DYNC) (2); Axonemal dynein heavy chains (DYNA) (11)

Cytoplasmic dynein heavy chains (DYNC) (2):
- btv (beethoven)
- Dhc64C (Dynein heavy chain 64C)

Axonemal dynein heavy chains (DYNA) (11):
CG3339, Dhc1, Dhc16F, Dhc36C, Dhc62B, Dhc93AB, Dhc98D, Dnah3, kl-2, kl-3, kl-5
